Gene list: Decreased Susceptibility To Coronaviridae Infection MP:0020950
Species: Mus musculus
Database: Enrichr library MGI Mammalian Phenotype Level 4 2024
Set type: genes associated with a phenotype
Resource: http://www.informatics.jax.org/

Genes (13):
- C3 (complement component 3)
- Ace2 (angiotensin converting enzyme 2)
- Trim55 (tripartite motif-containing 55)
- Ifnar1 (interferon (alpha and beta) receptor 1)
- Tmprss2 (transmembrane protease, serine 2)
- Fgl2 (fibrinogen-like protein 2)
- Cfb (complement factor B)
- Usp18 (ubiquitin specific peptidase 18)
- Kctd9 (potassium channel tetramerisation domain containing 9)
- Pla2g2d (phospholipase A2, group IID)
- Ceacam1 (CEA cell adhesion molecule 1)
- Tmem41b (transmembrane protein 41B)
- C4a (complement C4A)
